Organism: Homo sapiens
Source: DGIdb

Targets (8):
- HCN1 (hyperpolarization activated cyclic nucleotide gated potassium channel 1): blocker; GuideToPharmacology
- HCN2 (hyperpolarization activated cyclic nucleotide gated potassium and sodium channel 2): blocker; GuideToPharmacology
- HCN3 (hyperpolarization activated cyclic nucleotide gated potassium channel 3): blocker; GuideToPharmacology
- HCN4 (hyperpolarization activated cyclic nucleotide gated potassium channel 4): blocker; GuideToPharmacology
- KCNH3 (potassium voltage-gated channel subfamily H member 3): blocker; GuideToPharmacology
- KCNJ13 (potassium inwardly rectifying channel subfamily J member 13): blocker; GuideToPharmacology
- KCNJ14 (potassium inwardly rectifying channel subfamily J member 14): blocker; GuideToPharmacology
- KCNJ4 (potassium inwardly rectifying channel subfamily J member 4): blocker; GuideToPharmacology

Compound: CS+
